# CAMTA1 (calmodulin binding transcription activator 1)

Organism: Homo sapiens
Source: ChEA3 tissue library, hematopoietic
Content: genes co-expressed with the factor in samples of this tissue

Co-expressed genes (300):
RP11-588L15.1, RPL5P5, RP11-386M24.1, RP11-133L14.2, GSTM4, MTUS2, EXOC5P1, ORC1, DCANP1, NME1P1, RHOQP1, AC006335.2, SETD1A, TIMELESS, RP11-438N5.2, CDV3P1, RP11-139K1.2, NOS1AP, LILRP1, RP11-1070B7.3, SAFB2, HOXA2, S100Z, PPP1R42, BANF2,
TUBGCP5, OR14A2, ACSL5, RP11-390F10.3, NCDN, RP11-1081L13.5, RFC4, YWHAQP6, AC007325.2, GNL3, EED, OSBPL2, SERTAD3, BRCA1, TVP23C, GFM2, NOTCH2NLA, RPS26P35, AC011998.2, IDH3A, AC005363.9, URB2, EPM2AIP1, RPS3AP12, RP11-255H23.2,
GBP6, SUGT1, C11orf58, SNRPF, SNRPEP4, CDC42EP4, BNIP3P42, ATF2, AC004941.5, NR4A2, UBE2V2, DIABLO, KRTAP20-4, FARP1, TACR3, BCAR1P2, POU5F1P2, S100PBP, BCAR1P1, NFYB, PRLH, AC003958.1, KRT41P, GGTLC1, RP1-90J20.10,
TIMM9P3, RP11-63K6.5, CICP2, BNIP3P16, HS3ST2, CEACAMP7, MRPL33, KRTAP5-11, OR6M2P, PPP1R14BP5, BNIP3P13, GAMTP2, NKX2-6, HNRNPU, MCAT, RP11-432M24.4, PCMTD1P2, CENPN, MANSC1, SH2D6, ABHD11, IL6R, CTD-2302E22.5, CFAP251, TMX2P1,
KRT8P8, MARS1, BRD7P2, HSD17B6, GYG1P2, ACTG1P14, GTF2IP8, RP11-359P18.5, ATP6V0E1, RP11-815J4.5, KCNJ14, RP11-718M20.5, RBM41, TAS2R39, OFD1P13Y, EIF4BP5, CEP295NL, RP11-19P22.6, HDGFP1, BPIFA2, ASCL4, TSPAN3, FBXW4, B4GALNT2, POLM,
DNAJA2, TOMM5, NEK1, B3GNTL1P2, CALCA, OR7E41P, TEX13D, RPL7L1, NDUFA1, GNB1L, SNRPGP20, METTL26, RP11-71H17.1, RP11-351O1.3, PXMP4, RP11-359P18.6, HAVCR2, ITCH, COX5B, AC007325.4, RP11-265B8.5, B4GALT6, RRAGD, MAP2K1P1, AC141586.5,
SNRPG, CFAP65, TAF5L, COPB1, PPP1R26P3, OTUD4, UBE2A, WDR72, KRT8P49, OR13I1P, RP11-397E7.4, GMNN, RAD17P2, RP11-1079J22.1, AF241726.2, DENND2A, RP11-453N18.1, CYP4F44P, POLR3DP1, RP4-744I24.4, RP11-927P21.9, RD3L, PI4KA, BRD3OS, GFRAL,
POLQ, RP11-216M21.1, PPM1G, GPRASP3, CCR2, MOB3A, CDK5RAP1, Z97634.3, NLRP9P1, PCNPP5, ANO7, ZFX, TM4SF20, KLHL28, BRI3BP, CTD-2124B8.2, RP11-317P15.6, KIF7, GRM6, CTD-2206N4.4, DBT, DDX46, OSBPL10, GTF2IRD2P1, KRABD5P1,
MAP1LC3C, XYLT2, RGN, RPL23A, PET100, RP11-85G20.2, PTPN9, IFT122, ZNF438, DDX51, TMEM220, ANKRD18CP, RBIS, AC243687.1, EPM2A, SMG1P6, CPLX4, RAX2, SLITRK4, ALG6, ZNF281, CENPE, CCDC8, TGM7, NBPF25P,
VSNL1, TXNDC9, ZNF587, CTD-2026D20.3, VPS13B, ATRAID, CTD-2207O23.12, ATAD2, LASP1NB, ZNF433, AK6, CHMP2A, SCIN, GOLGB1, TK1, RP11-16E23.4, AC131263.1, ANGPTL8, GUSBP4, PCLAF, DNAH7, GRK7, TMEM106A, BAP1, FDX1,
CELA3B, DAPL1, ATP5MC1, MAP3K5, POLR1B, TXNDC17, SNX29P2, SNRPD2, EMSY, CES3, YWHAZ, LLNLF-187D8.1, AS3MT, POGK, DHX33, RP11-128B16.5, NDUFC2-KCTD14, OVCA2, ABITRAM, MBIP, MRPS21P1, RP11-64C12.3, POLR3K, TMPRSS12, IQUB,
GLYATL1, SNRPD1, ANP32E, UBE2T, PARVB, PIPOX, INPP5F, AGMO, PDE1A, PRELID3BP5, AASDHPPT, SPNS3, CTC-360J11.6, ZEB2, LGALS14, ZNF788P, HYAL1, WASF1, SPATS2L, DHX36, TUBA8, CMC4, PSMB6, UQCR10, RPS14
